positive regulation of TOR signaling (GO:0032008)
Rattus norvegicus, miEAA, GO Annotations indirect mature

microRNAs (2):
- rno-miR-200a-3p
- rno-miR-290
